Organism: Homo sapiens
Source: ChEA3 tissue library, liver
Content: genes co-expressed with the factor in samples of this tissue

Co-expressed genes (300):
ETV4, EPOP, PHYHIPL, ASPSCR1, IGLVIVOR22-1, LGR5, RPS7, TAS1R1, AIFM3, AC018463.5, KLHL14, ZNRF3, EEF1E1P1, GPR119, NOTUM, DHRS2, CYP4F33P, BPIFB6, HS6ST1, PYCR1, RHBG, EIPR1, RP13-685P2.7, DQX1, ATIC,
FERMT1, GPHA2, ZSWIM5, NAGPA, SOX12, NT5C3B, TLX2, SMPD4, HOXD1, DKK1, OLA1, AP000351.13, SNX5, SLC30A3, COL9A3, RP11-583F2.6, CHRND, CYP2W1, C20orf204, FAM181A, GNG4, PIGU, RP11-328P23.3, CACNA2D4, SSC4D,
OTX1, RP11-241F15.7, RP11-146E13.5, RP11-746P2.3, KB-1125A3.14, ANO7, LHX1, PLCG1, PRPF6, AF003529.2, PPM1H, ISM2, SMARCD2, AC090954.5, DGKK, ZBTB12, IGDCC3, ABCD1P2, RPL27AP, NUDC, RP11-160N1.11, HOXA3, AC010468.1, NALF2, RCOR2,
AC125238.3, TEKT2, RP3-437C15.1, CRLF1, KLHL23, THAP4, VAX2, RP11-639F1.2, RP11-59O2.1, RP1-52J10.9, CSN2, EML4, PELP1, NPM3, ALDH7A1P4, RALY, XXBAC-B562F10.12, KCNJ10, IPO4, ACTR5, LA16C-360H6.2, SNRPB, CCT3, AC005251.3, HNRNPA3P3,
TIMCC, FGFBP3, OR6B1, CACNB4, MACROH2A2, LRRC45, FREM1, NR5A1, FDXR, BMP4, RP11-496I2.5, MEX3A, RP5-1068H6.1, SAPCD1, RP1-159A19.3, UGGT1, RP1-203P18.1, LCE3A, TRIB2, RP11-397A15.4, TEDC2, FATE1, DLX1, CPNE1, TMEM59L,
CTC-512J14.1, ADRA2C, KRT74, ENPP3, RPL6P5, WDCP, ACP1, PNMA3, RAD1P1, EIF4EBP2P1, U82670.9, QARS, TEX44, OR13Z2P, MYBPHL, POU2AF3, RPS4XP11, MRPL30, KRTAP3-1, CDK5RAP1, MGME1, RPL23AP6, RP11-90D4.4, DNAH17, RP11-96L14.8,
RP11-599J14.2, EIF2B4, MAP7D2, HSPB1P1, ISL2, B4GAT1, VWA5B2, MESTP4, SMYD5, RP3-417G15.1, SOX9, GPR3, NLE1, HMGN2P15, ATP6V1G1P3, SSB, SSUH2, SAMD7, RP4-595K12.2, MRGBP, RPS15A, RPL23, SRY, RPL39P3, CDT1,
MAP4K4, SNTG1, MKS1, RSL24D1P6, LACTBL1, CCDC86, FOXQ1, CH17-39B16.2, DUX4L32, FOXK2, RP11-153M7.1, OLIG3, VN1R91P, TGIF2, TCF7, NPM2, SPMIP9, TSPY5P, MYH3, TMEM221, MNX1, AC005682.6, ZNF444P1, AC097533.1, SLC4A11,
KB-1125A3.13, AP000350.7, DLX6, RP11-1281K21.1, GAPDHP22, FOXRED2, GALR2, MYBBP1A, NOB1, SPHK1, SAP130, GLUD2, MAMSTR, ACD, BEST4, MRPL40P1, DCDC2C, ALLC, RP11-179H18.5, RNF43, POLR1D, TEX19, TRMT6, PATZ1, VTI1BP3,
RSL24D1P3, OXA1L, TOMM34, ZNF385C, TMEM278, ARSB, RPL35AP, ZCCHC3, TRIM71, FAM3B, CDC25C, CTU2, ZNF890P, ADISSP, LYRM4, RPL27A, NGDN, HSDL1, GIP, TFB1M, DHX35, RPS4XP23, RP5-1056L3.3, AC016700.6, PLD2,
SNX18P12, RP11-467L13.4, PPM1G, DDX54, COASY, TSACC, AC005517.3, TTLL4, RPS3AP1, PLSCR5, ZNF503, MYCN, METAP1D, NUCLEOLIN, KPRP, RELN, DNAJC5G, PLK1, RMI2, AC138028.1, ITPA, CTRL, POLR3E, ZC3H18, AL109927.1,
COL6A4P1, AATF, IGFBPL1, RP11-40C6.2, FMNL2, SNRPA, TUBA5P, RSL1D1, SAC3D1, MYOM3, THOC6, ALYREF, CCDC137, RP11-241F15.9, RP11-344E13.1, RP11-374M1.9, HRC, MTND1P28, RPL27, PTGDR2, RP11-452N17.1, RP11-744K17.3, RP11-281O15.7, DDX27, CASKIN1

Transcription factor: SP5 (Sp5 transcription factor)
